Organism: Mus musculus
Source: Enrichr library GeneSigDB
Set type: gene signatures transcribed from tables of published papers
Resource: https://pubmed.ncbi.nlm.nih.gov/22110038/

Genes (187):
2410002F23Rik, AC156506.1, AC158366.2, AC160990.6, AC163348.2, AC174479.1, Acp6, Acsm2, Adam10, Adam3, Adcy3, Adpgk, Agrn, AI413582, Aldoa, Alkbh5, Ank3, Ap2m1, Arhgap9, Atp6v0d1, Atp7b, B2m, Bag6, Bcl2l11, Bphl,
Steep1, Cab39, Calm3, Capn2, Casp4, Cbx2, Ccl12, Ccl9, Ccna2, Cd14, Cd5l, Cdc7, Cdk2ap2, Cggbp1, Clcn4, Clptm1, Cmpk2, Cnot8, Colgalt1, Copb1, Crygd, Cubn, Cyc1, Cyp27b1, Phaf1,
D2hgdh, Dbp, Dhrs7, Dip2b, Dpep1, Dpp4, Dr1, E2f1, Ear4, Eci2, Eeig1, Efs, Endog, Entpd4, Ethe1, Fabp9, Fcgr1, Fkbp1b, Foxa2, Foxc2, Foxk1, Gabarap, Gba2, Gli3, Gnaq,
Gng10, Gps2, Gpsm3, Gsn, Gsx1, H2-M10.1, H3c7, Hacl2, Hat1, Hba-a2, Hbb-b2, Hsd17b1, Htr7, Ifih1, Incenp, Ing4, Ints5, Irx3, Jtb, Khdrbs1, Klhl9, Klk1b8, Klra4, Lama1, Lama5,
Lancl2, Lif, Lifr, Lipe, Lrwd1, Ly6c2, Lyl1, Lyz1, Marchf7, Matn1, Mb, Mbd6, Mc2r, Mcm3, Mdp1, Med22, Mir142, Mrpl11, Mrpl24, Ms4a2, Myo5a, Ncbp2, Ndrg1, Nphp4, Nr1h2,
Nsmf, Nsun2, Pa2g4, Pacs1, Pafah2, Pcbp4, Pdgfrb, Pdlim7, Pgls, Pim1, Pklr, Pon3, Ppp1r17, Prc1, Prdx3, Prkaca, Zfp26, RP23-108H7.2, RP23-298F22.4, RP24-261H7.7, Rtn3, Rxrg, S100a9, S1pr3, Septin5,
Serpina3n, Sin3b, Snai2, Snora57, SNORD79, Spast, Ssbp4, Stk38, Strbp, Tap1, Tax1bp3, Tfb2m, Thrb, Tm4sf1, Tm7sf3, Prp2, Tmem45a, Tnni3, Tpbpa, Trappc1, Tubb6, Tyms, Umps, Ung, Vax2,
Vps25, Vwf, Wdr45, Wdr48, Whr1, Wnt10b, Yipf5, Yy1, Zfp36l1, Zfp326, Zfp467, Zw10

Gene set: 17009876-tableS3b
Study: PMID:17009876
